# Median cleft lip and palate

Organism: Homo sapiens
Source: Enrichr library DisGeNET
Set type: genes associated with a disease
Resource: https://www.disgenet.org

Genes (9):
PTCH1, SIX3, FZD2, SLC2A10, WNT5A, DVL1, FAM20C, DVL3, TGIF1
